Organism: Homo sapiens
Source: miEAA, GO Annotations indirect mature

microRNAs (199):
hsa-miR-6742-3p hsa-miR-4430 hsa-miR-2682-5p hsa-miR-450a-1-3p hsa-miR-449c-5p hsa-miR-34a-5p hsa-miR-4777-3p hsa-miR-541-3p hsa-miR-4722-3p hsa-miR-6752-5p hsa-miR-1910-3p hsa-miR-124-3p hsa-miR-324-5p hsa-miR-1233-5p hsa-miR-7845-5p hsa-miR-6835-5p hsa-miR-3191-3p hsa-miR-652-3p hsa-miR-7113-5p hsa-miR-4763-3p hsa-miR-138-5p hsa-miR-6754-5p hsa-miR-6127 hsa-miR-8062 hsa-miR-193b-3p
hsa-miR-6883-5p hsa-miR-6788-5p hsa-miR-7-5p hsa-miR-6757-5p hsa-miR-26a-5p hsa-miR-3689a-3p hsa-miR-331-3p hsa-miR-765 hsa-miR-3689c hsa-miR-6838-5p hsa-miR-6852-5p hsa-miR-497-5p hsa-miR-6513-3p hsa-miR-1297 hsa-miR-1273h-5p hsa-miR-423-3p hsa-miR-4266 hsa-miR-6721-5p hsa-miR-6769a-5p hsa-miR-4279 hsa-miR-4779 hsa-miR-6779-5p hsa-miR-4441 hsa-miR-195-5p hsa-miR-3689d
hsa-miR-6820-3p hsa-miR-199a-5p hsa-miR-4695-5p hsa-miR-15b-5p hsa-miR-575 hsa-miR-615-3p hsa-miR-6513-5p hsa-miR-454-3p hsa-miR-3164 hsa-miR-30c-2-3p hsa-miR-7847-3p hsa-miR-5693 hsa-miR-1260b hsa-miR-6810-5p hsa-miR-4270 hsa-miR-939-3p hsa-miR-4519 hsa-miR-6875-5p hsa-miR-7106-5p hsa-miR-218-5p hsa-miR-10a-5p hsa-miR-30a-5p hsa-miR-199b-5p hsa-miR-3665 hsa-miR-4756-5p
hsa-miR-455-3p hsa-miR-134-5p hsa-miR-486-3p hsa-miR-6848-5p hsa-let-7b-5p hsa-miR-6828-5p hsa-miR-6783-3p hsa-miR-149-3p hsa-miR-6727-3p hsa-miR-6836-5p hsa-miR-4726-5p hsa-miR-7110-5p hsa-miR-378a-5p hsa-miR-6893-5p hsa-miR-6778-5p hsa-miR-6132 hsa-miR-6808-5p hsa-miR-7704 hsa-miR-3913-5p hsa-miR-6747-3p hsa-miR-1296-5p hsa-miR-16-5p hsa-miR-6880-5p hsa-miR-6731-5p hsa-miR-320a-3p
hsa-miR-6133 hsa-miR-23a-5p hsa-miR-4488 hsa-miR-1909-3p hsa-miR-93-5p hsa-miR-4739 hsa-miR-6129 hsa-miR-3144-5p hsa-miR-7977 hsa-miR-381-5p hsa-miR-8085 hsa-miR-6508-3p hsa-miR-4510 hsa-miR-6750-5p hsa-miR-6769b-5p hsa-miR-296-5p hsa-miR-4465 hsa-miR-505-5p hsa-miR-6806-5p hsa-miR-6842-5p hsa-miR-4302 hsa-miR-4310 hsa-miR-6515-5p hsa-miR-200c-5p hsa-miR-3657
hsa-miR-1207-5p hsa-miR-26b-5p hsa-miR-6134 hsa-miR-6846-5p hsa-miR-30b-3p hsa-miR-339-5p hsa-miR-4640-5p hsa-miR-4258 hsa-miR-6799-5p hsa-miR-6722-3p hsa-miR-338-3p hsa-miR-6878-5p hsa-miR-3122 hsa-miR-3689b-3p hsa-miR-4456 hsa-miR-3663-5p hsa-miR-6511a-5p hsa-miR-6130 hsa-miR-6867-5p hsa-miR-1343-3p hsa-miR-6089 hsa-miR-1205 hsa-miR-6842-3p hsa-miR-15a-5p hsa-miR-92a-2-5p
hsa-miR-4669 hsa-miR-6499-5p hsa-miR-4697-5p hsa-miR-6780a-5p hsa-miR-34b-5p hsa-miR-1237-5p hsa-miR-4728-5p hsa-miR-324-3p hsa-miR-5787 hsa-miR-424-5p hsa-miR-1321 hsa-miR-744-5p hsa-miR-23b-5p hsa-miR-6797-5p hsa-miR-10b-5p hsa-miR-887-5p hsa-miR-4505 hsa-miR-2355-3p hsa-miR-30c-1-3p hsa-miR-4736 hsa-miR-4485-5p hsa-miR-4652-5p hsa-miR-6081 hsa-miR-149-5p hsa-miR-99a-3p
hsa-miR-6851-5p hsa-miR-6785-5p hsa-miR-4676-5p hsa-miR-92a-3p hsa-miR-654-5p hsa-miR-940 hsa-miR-4646-3p hsa-miR-6803-5p hsa-miR-3652 hsa-miR-676-3p hsa-miR-1976 hsa-miR-4785 hsa-miR-550a-3p hsa-miR-1-3p hsa-miR-6751-5p hsa-miR-7157-5p hsa-miR-3126-5p hsa-miR-484 hsa-miR-1249-5p hsa-miR-155-5p hsa-miR-6822-5p hsa-miR-4750-5p hsa-miR-3118 hsa-miR-17-3p

microRNA set: RNA polymerase II activity (GO:0001055)
